Gene set: LPS27
Species: Homo sapiens
Database: Harmonizome dataset DepMap CRISPR Gene Dependency
Description: Liposarcoma cell line (Cancer Dependency Map)
Link: https://depmap.org/portal/cell_line/ACH-001793
Set type: cell line
Association: gene-cell line associations by sensitivity of cell line to gene knockdown
Measurement: relative cell proliferation

Genes (224):
RASSF9, RFPL4B, ULBP1, VIP, LTA4H, PRDM13, ELK3, GLIPR1L2, DCN, CCN6, BEST3, R3HDM2, ARHGEF25, NTS, FBXL4, CAPS2, RXYLT1, FUT9, NAV3, AIF1L, HMGA2, KIF5A, GLIPR1, DTX3, MYCT1,
RAET1L, GABARAPL1, PIP4K2C, TRHDE, CBLIF, GPR63, USP16, METTL25, SHMT2, FOXF1, B4GALNT1, CPM, AVIL, SCFD2, VTA1, STAC3, DDIT3, CTDSP2, GLIPR1L1, GNPDA1, NUDT13, OTULIN, STYK1, USP44, MBD6,
PLAAT3, OR4D6, CLEC12A, ARHGAP9, COXFA4L2, OS9, HECTD2, DCPH1, PTPRR, COX4I2, CLEC12B, TAS2R7, GLI1, CLEC17A, RBPJ, TSPAN31, ZNF697, FITM2, IGHMBP2, UBE2F, CEBPG, LRRC10, MC5R, EIF2AK4, MS4A8,
TRIO, OR8H2, TENT2, MTHFSD, ZNF493, PCDHGC4, CFAP90, NKTR, MAPRE2, AGAP2, INPP5K, LUC7L, ASNS, XAGE2, MTHFD1L, CATSPERH, RAB18, AUP1, GJA1, CTTNBP2NL, FGFR1, OR4D9, PBX4, HMGCS2, PCNP,
EPYC, AVPR1A, ZNF611, CYP27B1, RBIS, OTULINL, LAMC3, DYRK2, RAX2, ZNF391, UBE2G2, ROPN1B, ESR1, LYZ, KLHDC4, ANKRD30A, RAB3IP, UBE2J1, BCL2L2, IFNB1, BCAP31, DPP9, EML3, TMEM200C, TMEM52B,
TSSK2, FBXW2, PHLDB2, INHBE, TLR4, SECISBP2, C19orf25, GLYAT, MCTP2, ZDHHC17, TAP2, ADAM11, CD5, EEF1AKMT3, LMAN2, GRIA1, ACTR5, PHGDH, ZNF490, SLC22A9, ASB15, SURF4, TMEM138, MACROD1, SIGLEC5,
PCDH12, CCKAR, IL12B, EBI3, TEKTL1, NANOS3, FTMT, NUDT22, AP5B1, SMOX, STAP1, RAB3GAP2, DUS3L, PPP3R2, DNAJC16, EDEM1, ELN, RELB, LRRC3B, CFAP126, ZW10, RTN4, SLC22A25, OR5D16, UNC5D,
ATP23, TMBIM6, CDHR1, OR8K1, ASB3, CCDC170, ZNF239, KRTAP26-1, CCDC124, NTHL1, SSBP4, TMED1, CD53, PPP3CC, JAZF1, CBLN1, C5, ZNF100, OR5L2, AAK1, ASPH, SHISAL2A, REEP1, MS4A4A, VAMP8,
REEP2, FAM193B, HORMAD2, IHO1, RAP1B, PRAMEF4, ADAM30, TRO, SCN1A, OR5K4, ZNF20, HAPLN4, ZNF714, BRAP, XCL1, SAMD9, CDC42EP2, ZNF680, ETV4, ARHGAP1, IKZF4, THNSL2, GATAD2A, COL5A3
